Organism: Homo sapiens
Source: Enrichr library DisGeNET
Set type: genes associated with a disease
Resource: https://www.disgenet.org

Genes (16):
- SPINT1 (serine peptidase inhibitor, Kunitz type 1)
- CHPT1 (choline phosphotransferase 1)
- UBE3B (ubiquitin protein ligase E3B)
- HEXA (hexosaminidase subunit alpha)
- TYMS (thymidylate synthetase)
- HEXD (hexosaminidase D)
- CHST3 (carbohydrate sulfotransferase 3)
- TP53 (tumor protein p53)
- DHDDS (dehydrodolichyl diphosphate synthase subunit)
- SHOX (SHOX homeobox)
- GH1 (growth hormone 1)
- ADAMTSL2 (ADAMTS like 2)
- PEX13 (peroxisomal biogenesis factor 13)
- OGA (O-GlcNAcase)
- CYP1A2 (cytochrome P450 family 1 subfamily A member 2)
- ST14 (ST14 transmembrane serine protease matriptase)

Gene list: Tricuspid Valve Stenosis
